# Mesenchymal stem cell, Whartons jelly

Organism: Homo sapiens
Source: CellMarker 2.0
Tissue: Whartons jelly
Condition: normal

Marker genes (1):
- ENG (endoglin): review (PMID 27141940)

Cell Ontology: CL:0000134
Papers: Mesenchymal stem cell subpopulations: phenotype, property and therapeutic potential. Cellular and molecular life sciences : CMLS 2016 (PMID 27141940)
